B.alpaa
Caenorhabditis elegans, Alliance of Genome Resources curated wild-type expression

post-embryonic cell of pedigree B.alpaa

Identifier: WBbt:0007056
Parent terms: is a post-embryonic cell

Genes expressed here (1):
- lin-29 (C2H2-type domain-containing protein;Zinc finger transcription factor lin-29): (Nematoda Life Stage, immunohistochemistry) PMID:9986728
